# WAY-380134

Organism: Homo sapiens
Source: Probes & Drugs

Targets (10):
- AMPC: biochemical pActivity 5.8
- GRK2 (G protein-coupled receptor kinase 2): biochemical pActivity 4.35
- POLB (DNA polymerase beta): biochemical pActivity 4.9
- APOBEC3G (apolipoprotein B mRNA editing enzyme catalytic subunit 3G): biochemical pActivity 4.36
- L3MBTL1 (L3MBTL histone methyl-lysine binding protein 1): biochemical pActivity 4.85
- TDP1 (tyrosyl-DNA phosphodiesterase 1): biochemical pActivity 4.8
- ESR2 (estrogen receptor 2): biochemical pActivity 5.2
- TGR: biochemical pActivity 4.35
- HSD17B10 (hydroxysteroid 17-beta dehydrogenase 10): biochemical pActivity 4.6
- APOBEC3A (apolipoprotein B mRNA editing enzyme catalytic subunit 3A): biochemical pActivity 4.76
